Organism: Homo sapiens
Source: Enrichr library Enrichr Submissions TF-Gene Coocurrence
Set type: genes that most often occur with a transcription factor in gene lists submitted by users
Resource: http://amp.pharm.mssm.edu/Enrichr

Genes (299):
AAK1, ABCA1, ABCC1, ABHD2, ABR, ACTN1, ADD3, AFF1, AFF4, AGAP1, AGO2, AHNAK, AKAP13, ALCAM, ANK1, ANKRD10, ANKRD11, ANKRD12, ARHGEF3, ARID1A, ARID1B, ARID5B, ARRDC3, ATF3, ATP2A2,
ATXN1, ATXN7, AURKB, B3GNT2, BACH1, BAIAP2, BAZ2B, BCL2L11, BCL6, BCLAF1, BHLHE40, BRD2, BRWD1, BTG1, BTG2, CBLB, CCND1, CCNL1, CD44, CDKN1A, CEBPB, CELF2, CELSR1, CERS6, CFLAR,
CHD2, CHD6, CHD7, CHD9, CHEK2, CIRBP, CISD2, COLEC11, CPEB2, CPEB4, CREBBP, CRY2, CSTB, CTDP1, CTDSP2, CUX1, DDIT3, DDIT4, DDOST, DDR2, DDX17, DHX8, DIDO1, DLC1, DMTF1,
DNMT3A, DNPEP, DST, DUSP1, DUSP4, DUSP5, DUSP6, DYNC1H1, EFNA2, EGR1, EHD1, EIF1, ENC1, EP300, EPC1, EPRS1, ERRFI1, ETS1, ETS2, FADS1, FANCA, FEM1C, FGFR1, FKBP5, FLCN,
FLNB, FNDC3B, FNIP1, FOS, FOSL2, FOXN2, FOXO1, FOXO3, FOXP1, GADD45A, GADD45B, GCLC, GDF15, GLS, GPI, GRB10, GSE1, HBP1, HECA, HES1, HHAT, HIPK2, HNRNPU, HOOK1, HOOK2,
IFRD1, IGF1R, IGF2R, INF2, INSIG1, INSR, IQSEC1, IRF1, IRF2BP2, IRS2, ITM2C, ITPR1, JARID2, JMJD1C, JUN, JUNB, KDM4B, KDM6B, KDM7A, KHSRP, KIF1B, KLF10, KLF13, KLF15, KLF4,
KLF6, KLF7, KLF9, KLHL24, KMT2A, KMT2C, KMT5B, LCOR, LDLR, LMNA, LONRF1, LPIN1, LPP, LRIG1, LRRFIP1, MACF1, MAFF, MBNL1, MBNL2, MDM4, MED13L, MEF2A, MEF2D, MELTF, MLF2,
MLXIP, MNT, MRTFA, MXI1, MYC, MYH9, NAV2, NCOA3, NCOR2, NDRG1, NEDD4L, NEDD9, NEURL1, NFAT5, NFATC1, NFATC3, NFIA, NFIB, NFIC, NFIL3, NFIX, NFKBIA, NFKBIZ, NLRP6, NOL6,
NOTCH1, NR1D2, NR3C1, NR4A1, NR4A2, NR4A3, OGA, PBX1, PCF11, PDE4D, PDE4DIP, PDLIM5, PDPK1, PER1, PFKFB3, PHC3, PIGU, PIK3R1, PIM1, PITRM1, PKN1, PLEC, PLPP3, PLXNA1, POLR1B,
POLR1G, PRG2, PRKCSH, PRNP, PTP4A3, PXDN, RERE, RGS3, RHOB, RORA, RREB1, RUNX1, RXRA, SERPINB8, SF1, SFPQ, SGK1, SKIL, SLC2A1, SLC38A2, SLC6A6, SMAD3, SMAD7, SMIM29, SMURF2,
SOAT2, SOX4, SP1, SPEN, SQSTM1, SRCAP, SRRM2, ST3GAL1, STAT1, STAT3, STAT6, STC2, STK17B, SUN2, TBL1XR1, TCF12, TCF4, TCF7L2, TFRC, TGIF1, TIPARP, TLE1, TLE3, TNRC6B, TNRC6C,
TNS1, TPM1, TRAF3, TRAK1, TRIB1, TRIM8, TRIO, TSC22D2, TSC22D3, TXNIP, ULK1, UTRN, VEGFA, WNK1, WSB1, ZBTB10, ZBTB20, ZEB2, ZFHX3, ZFP36, ZFP36L1, ZFP36L2, ZMIZ1, ZNF292

Gene set: ZXDC
